dorsal/ventral pattern formation
Mus musculus, Gene Ontology annotations

The regionalization process in which the areas along the dorsal/ventral axis are established that will lead to differences in cell differentiation. The dorsal/ventral axis is defined by a line that runs orthogonal to both the anterior/posterior and left/right axes. The dorsal end is defined by the upper or back side of an organism. The ventral end is defined by the lower or front side of an organism.

Identifier: GO:0009953
Synonyms: dorsal-ventral pattern formation; dorsoventral pattern formation
Parent terms: is a regionalization
Child terms with annotated genes: dorsal/ventral axis specification (13); spinal cord dorsal/ventral patterning (19); forebrain dorsal/ventral pattern formation (7); dorsal/ventral neural tube patterning (20); determination of dorsal/ventral asymmetry (7); determination of dorsal identity (6); determination of ventral identity (1)
Aspect: biological process
Evidence codes: IBA biological aspect of ancestor; IEA electronic annotation; IEP expression pattern; IGI genetic interaction; IMP mutant phenotype; ISO sequence orthology; ISS sequence or structural similarity

Genes annotated directly (48):
- Aida (axin interactor, dorsalization associated): acts upstream of or within, ISO PMID:17681137 | involved in, ISS
- Apc (APC, WNT signaling pathway regulator): acts upstream of or within, IMP PMID:12645927
- Arl13b (ADP-ribosylation factor-like 13B): acts upstream of or within, IMP (occurs in future spinal cord) PMID:15755804
- Axin1 (axin 1): acts upstream of or within, IMP PMID:18316368; ISO PMID:17681137
- Bmpr1a (bone morphogenetic protein receptor, type 1A): acts upstream of or within, IGI with Bmpr1b (occurs in retina) PMID:15673568 | involved in, IBA; IEA
- Bmpr1b (bone morphogenetic protein receptor, type 1B): acts upstream of or within, IGI with Bmpr1a (occurs in retina) PMID:15673568 | involved in, IBA; IEA
- Chrd (chordin): acts upstream of or within, IMP PMID:12810603 | involved in, IBA
- Ctnnb1 (catenin beta 1): acts upstream of or within, IMP (occurs in telencephalon) PMID:15708565
- Disp1 (dispatched RND transporter family member 1): acts upstream of or within, IMP (occurs in future spinal cord) PMID:15755804
- Dync2h1 (dynein cytoplasmic 2 heavy chain 1): acts upstream of or within, IMP (occurs in future spinal cord) PMID:15755804; IMP (occurs in neural tube) PMID:16061793; IMP (occurs in future spinal cord) PMID:16229832; IMP (occurs in forebrain) PMID:16229832; 3 more
- Edn1 (endothelin 1): acts upstream of or within, IMP (occurs in 1st branchial arch) PMID:15110048; IMP (occurs in 2nd branchial arch) PMID:15110048
- En1 (engrailed 1): acts upstream of or within, IMP (occurs in limb) PMID:8684466; IMP (occurs in handplate) PMID:9362463
- Fbxl15 (F-box and leucine-rich repeat protein 15): involved in, ISS
- Fkbp8 (FK506 binding protein 8): acts upstream of or within, IMP (occurs in neural tube) PMID:15105374
- Foxa2 (forkhead box A2): acts upstream of or within, IGI with Lhx1 (occurs in embryo mesoderm) PMID:10498685
- Foxg1 (forkhead box G1): acts upstream of or within, IMP (occurs in telencephalon) PMID:14566948; IMP (occurs in future prosencephalon) PMID:15893304
- Gas1 (growth arrest specific 1): acts upstream of or within, IMP (occurs in trunk somite) PMID:17504940
- Gli1 (GLI-Kruppel family member GLI1): acts upstream of or within, IGI with Gli2 (occurs in optic stalk) PMID:16342201 | involved in, IEA
- Gli2 (GLI-Kruppel family member GLI2): acts upstream of or within, IGI with Gli1 (occurs in optic stalk) PMID:16342201 | involved in, IEA
- Gli3 (GLI-Kruppel family member GLI3): acts upstream of or within, IMP (occurs in neural tube lateral wall) PMID:12435629; IMP (occurs in neural tube roof plate) PMID:12435629; IMP (occurs in neural tube) PMID:14723851; IMP (occurs in midbrain roof plate) PMID:16571630; 1 more | involved in, IEA
- Hhip (Hedgehog-interacting protein): acts upstream of or within, IGI with Ptch1 (occurs in CNS neuron (sensu Vertebrata); occurs in neural tube) PMID:15576403
- Hoxa11 (homeobox A11): acts upstream of or within, IGI with Hoxd11 (occurs in metanephros) PMID:11493536
- Hoxa2 (homeobox A2): acts upstream of or within, IGI with Hoxb2 (occurs in rhombomere 3) PMID:10230789; IMP (occurs in rhombomere 2) PMID:10230789; IMP (occurs in rhombomere 3) PMID:10230789
- Hoxb2 (homeobox B2): acts upstream of or within, IGI with Hoxa2 (occurs in rhombomere 3) PMID:10230789; IGI with Hoxa2 (occurs in rhombomere 4) PMID:10230789
- Hoxd11 (homeobox D11): acts upstream of or within, IGI with Hoxa11 (occurs in metanephros) PMID:11493536
- Ift122 (intraflagellar transport 122): acts upstream of or within, IMP (occurs in future spinal cord) PMID:15755804; IGI with Shh (occurs in neural tube) PMID:21552265
- Ift172 (intraflagellar transport 172): acts upstream of or within, IMP (occurs in neural tube) PMID:14603322; IMP (occurs in future spinal cord) PMID:15755804; IGI with Smo (occurs in neural tube) PMID:16061793; IMP (occurs in neural tube) PMID:21552265
- Ift52 (intraflagellar transport 52): acts upstream of or within, IMP (occurs in future spinal cord) PMID:15930098
- Ift88 (intraflagellar transport 88): acts upstream of or within, IMP (occurs in future spinal cord) PMID:15755804; IMP (occurs in future spinal cord) PMID:15930098
- Kif3a (kinesin family member 3A): acts upstream of or within, IMP (occurs in future spinal cord) PMID:15755804
- Lhx1 (LIM homeobox protein 1): acts upstream of or within, IGI with Foxa2 (occurs in embryo mesoderm) PMID:10498685
- Lhx2 (LIM homeobox protein 2): acts upstream of or within, IMP (occurs in telencephalon) PMID:11165475; IMP (occurs in telencephalon) PMID:14566948
- Lhx3 (LIM homeobox protein 3): acts upstream of or within, IMP (occurs in future neurohypophysis) PMID:18037398
- Lmx1b (LIM homeobox transcription factor 1 beta): involved in, IEP PMID:10767331
- Lrp4 (low density lipoprotein receptor-related protein 4): acts upstream of or within, IMP (occurs in limb) PMID:16207730; IMP (occurs in limb) PMID:17119023
- Nog (noggin): involved in, IBA; IEA; ISO
- Noto (notochord homeobox): acts upstream of or within, IMP (occurs in trunk somite) PMID:8155581; IMP (occurs in tail somite) PMID:8155581
- Otx2 (orthodenticle homeobox 2): acts upstream of or within, IMP (occurs in midbrain) PMID:12652306
- Ovol2 (ovo like zinc finger 2): acts upstream of or within, IMP (occurs in future spinal cord neural fold) PMID:16423343
- Pax6 (paired box 6): acts upstream of or within, IMP (occurs in forebrain) PMID:15548580; IMP (occurs in cerebral cortex ventricular layer) PMID:15878992
- Prop1 (paired like homeodomain factor 1): acts upstream of or within, IMP (occurs in future neurohypophysis) PMID:12183375; IMP (occurs in future neurohypophysis) PMID:15459176
- Ptch1 (patched 1): acts upstream of or within, IGI with Hhip (occurs in CNS neuron (sensu Vertebrata); occurs in neural tube) PMID:15576403
- Shh (sonic hedgehog signaling molecule): acts upstream of or within, IGI with Ift122 (occurs in neural tube) PMID:21552265
- Smo (smoothened, frizzled class receptor): acts upstream of or within, IMP (occurs in future spinal cord) PMID:15755804; IMP (occurs in future midbrain floor plate) PMID:16571630; IMP (occurs in future midbrain roof plate) PMID:16571630; IMP (occurs in rhombomere 1) PMID:16571630
- Sp8 (trans-acting transcription factor 8): acts upstream of or within, IMP (occurs in limb) PMID:14597661
- Tbx20 (T-box 20): acts upstream of or within, IMP (occurs in heart) PMID:15901664
- Tgif1 (TGFB-induced factor homeobox 1): acts upstream of or within, IMP (occurs in brain) PMID:17082251
- Wnt7a (WNT family member 7A): acts upstream of or within, IMP (occurs in hindlimb) PMID:7885472; IMP (occurs in limb) PMID:9362463

Genes annotated directly: involved in, IBA (6):
- Acvr1 (activin A receptor, type 1)
- Acvrl1 (activin A receptor, type II-like 1)
- Bmp1 (bone morphogenetic protein 1)
- Fgf8 (fibroblast growth factor 8)
- Tll1 (tolloid-like)
- Tll2 (tolloid-like 2)

Further genes annotated to more specific terms (41):
Ascl1, Axin2, Bmp4, Cer1, Dbx1, Dll4, Dmrt3, Foxa1, Foxn4, Fuz, Grem1, Grem2, Gsc, Gsx2, Intu, Lrp6, Map3k4, Mapk8, Mdfi, Mnx1, Nbl1, Nkx2-1, Nkx2-2, Pax7, Psen1,
Psen2, Rab23, Rnf220, Senp2, Sfrp1, Six3, Smad2, Smad6, Sox1, Sufu, Tctn1, Ttc21b, Tulp3, Vax2, Wnt3, Wnt3a
